Organism: Homo sapiens
Source: TransmiR v3, ChIP-seq

Level 1: binding at a predicted promoter (8):
- hsa-mir-12136
- hsa-mir-3978
- hsa-mir-4745
- hsa-mir-4746
- hsa-mir-4750
- hsa-mir-4773-2
- hsa-mir-652
- hsa-mir-7-3

Level 2: binding at a promoter supported by high-throughput data (8):
hsa-mir-647, hsa-mir-4485, hsa-mir-6816, hsa-mir-1306, hsa-mir-1914, hsa-mir-6846, hsa-mir-340, hsa-mir-3618

Transcription factor: ZNF197 (zinc finger protein 197)
